Cytidine deaminase (CDA)
Therapeutic Target Database, clinical trial target

Gene: CDA
Synonyms: Cytidine aminohydrolase; CDA
Class: Carbon-nitrogen hydrolase
EC number: EC 3.5.4.5
Function: This enzyme scavenges exogenous and endogenous cytidine and 2'-deoxycytidine for UMP synthesis.

Drugs by highest clinical status
Phase 2: Tetrahydrouridine (modulator)
